Organism: Drosophila melanogaster
Source: FlyEnrichr library GO Molecular Function 2018
Set type: genes annotated to a Gene Ontology molecular function

Genes (12):
Polr1A Polr1B Polr1C Polr1D Polr1E Polr1F Polr1H Polr2E Polr2F Polr2H Polr2K Polr2L

Gene list: RNA polymerase I activity (GO:0001054)
